Organism: Homo sapiens
Source: Enrichr library Orphanet Augmented 2021
Set type: genes associated with a disease
Resource: http://www.orphadata.org/

Genes (109):
ASTN1, TMEM200C, CBLN1, NRXN1, JPH3, SEMA5B, UNC79, GAP43, UNC5D, MEGF10, GABRB3, BRINP1, FAT3, SOX2, GAL3ST3, CNTNAP2, LINGO1, ZDHHC22, ACVR2B, SLC8A2, SLC35F1, FBN3, GALNT17, SYT6, ZBBX,
SHISA6, IGDCC3, CFC1, MMP21, CAMKV, DZIP3, ASXL3, ERBB4, CER1, SYT4, NODAL, ZNF663P, TRIM71, WNK3, DNAH9, GRIA4, CECR2, GRIK3, GPM6B, ERC2, NCAN, MAPK4, CADPS, TMEM151B, HCN4,
NLGN4X, IGLON5, CCDC160, LRP2, CLVS2, PAK5, CADM2, SNAP91, CNTFR, COL9A1, LRRC3B, ADGRV1, ZIC3, TMEM179, GDAP1L1, SALL3, ZNF423, MYO3A, CTNND2, VANGL2, TCEAL5, TACR3, SLC7A3, ADAMTS19, CACNA1B,
PTPN5, OTX2, PHF21B, LRRC9, FZD3, KIF1A, ZSCAN1, LRRN1, SCG3, MAGEL2, DCX, PKD1L1, SPSB4, ST8SIA3, CNMD, CTNNA2, CFAP53, TMEM132B, RND2, LHFPL4, PHC1, SEMA6A, HFM1, MSI1, ADCYAP1R1,
GRID2, ADCY2, PTPRZ1, PTPRT, CCKBR, CCDC181, LEFTY2, KCNQ2, NKAIN1

Gene list: Situs ambiguus ORPHA:157769
